Organism: Homo sapiens
Source: Harmonizome dataset HMDB Metabolites of Enzymes
Set type: metabolite
Association: protein-metabolite associations by manual literature curation
Measurement: association by literature curation

Genes (10):
- CYP2B6 (cytochrome P450 family 2 subfamily B member 6)
- CYP2E1 (cytochrome P450 family 2 subfamily E member 1)
- CYP3A4 (cytochrome P450 family 3 subfamily A member 4)
- GRIN1 (glutamate ionotropic receptor NMDA type subunit 1)
- GRIN2D (glutamate ionotropic receptor NMDA type subunit 2D)
- GRIN3A (glutamate ionotropic receptor NMDA type subunit 3A)
- GRIN3B (glutamate ionotropic receptor NMDA type subunit 3B)
- HRH1 (histamine receptor H1)
- SCN10A (sodium voltage-gated channel alpha subunit 10)
- SLC6A2 (solute carrier family 6 member 2)

Gene set: Orphenadrine
A tertiary amino compound which is the phenyl-o-tolylmethyl ether of 2-(dimethylamino)ethanol. (Chemical Entities of Biological Interest Ontology, CHEBI_7789)
Link: http://www.hmdb.ca/metabolites/HMDB15304
